Organism: Homo sapiens
Source: miEAA, NPInter mature

microRNAs (2):
- hsa-miR-1229-3p
- hsa-miR-941

microRNA set: CDC42EP4
